hematopoietic progenitor cell differentiation
Homo sapiens, Harmonizome dataset GO Biological Process Annotations 2015

The process in which precursor cell type acquires the specialized features of a hematopoietic progenitor cell, a class of cell types including myeloid progenitor cells and lymphoid progenitor cells. (Gene Ontology, GO_0002244)

Link: http://amigo.geneontology.org/amigo/term/GO:0002244
Set type: biological process

Genes (101):
ACE, ADAR, AGPAT5, ANLN, ARHGEF7, ARL11, ARMC6, BATF, BCL2, BMP4, BRAF, CDK6, CDKN2B, CHD2, CIAO3, COL24A1, DACT2, DHTKD1, DNAI4, DOCK1, DOCK7, EEF2, EML1, ERCC2, ESCO2,
FLT3, FST, FSTL3, GATA1, GATA3, HEATR9, HERC6, HOXB3, HOXB4, HRNR, HYAL2, IL11, INHBA, JAM3, KCNAB2, KIT, KRT75, LIG4, MEOX1, MIXL1, MLF1, MMP21, PDGFRA, PLD4, PLEK,
POPDC1, PPP4R2, PRKDC, PRRC2C, PSEN1, PSEN2, PTPRC, PTPRZ1, PYGO1, RBM47, REST, RLIG1, RRS1, RUNX1, SAMD9L, SERPINB12, SFRP1, SHH, SIN3A, SIPA1L3, SLC7A6OS, SLC8A3, SMPD3, SOX4, SP1,
SP3, SP7, SPI1, SRF, SRSF4, SSBP3, STON2, TAL1, TCAF2, TENT2, TESC, TET2, TGFB1, THSD1, TMEM143, TMEM190, TMEM91, TNFRSF13B, TOP2A, WDR7, XRCC4, XRCC5, ZBTB24, ZFAT, ZFPM1,
ZNF784
